Gene set: Signature of post mitotic intestinal tuft cells (Haber et al., Nature 2017; Supplemental 5)
Species: Homo sapiens
Database: Enrichr library Enrichr Users Contributed Lists 2020
Set type: gene lists contributed by users
Resource: https://maayanlab.cloud/Enrichr

Genes (84):
ACOT7, AGT, ALDH2, ALOX5, ALOX5AP, ARPC5, ASAH1, ATP2A3, AVIL, BCL2L14, BMX, BPGM, BUB3, CCDC28B, CD47, COPRS, CSK, DCLK1, ETHE1, FAM221A, FFAR3, GALK1, GGA2, GIMAP1, GNAI2,
GNG13, GPR42, GPRC5C, HCK, HMX2, HPGDS, IL13RA1, ILDR1, INPP5B, INPP5D, INPP5J, ITPR2, KCTD12, KRT18, KRT23, LECT2, LIMA1, LIMD2, LTC4S, LY6G6D, LY6G6F, MATK, MLIP, MOCS2, MYO1B,
NDUFAF3, NEBL, PIK3CG, PIK3R5, PIM3, PLA2G4A, PLCG2, POU2F3, PPP3CA, PTGS1, PTPN18, PTPN6, PYGL, RAC2, RBM38, REEP5, RGS13, RGS2, SEC14L1, SH2D7, SKAP2, SMPX, SNRNP25, SPIB, TMEM141,
TMEM176A, TMEM176B, TMEM45B, TMEM9, TRPM5, TSPAN6, TUBA1A, VAV1, VDAC3
